Stem Cell Of Epidermis Skin CL:1000428
Mus musculus, Enrichr library Tabula Muris

Set type: marker genes of a cell type
Resource: https://tabula-muris.ds.czbiohub.org/

Genes (80):
Cenpe, Ccnb1, Aurka, Cit, Cdc20, Ndc80, Mis18bp1, Anln, Cenpm, Ube2c, Cdca2, Kif20b, Dlgap5, Tpx2, Kif18b, Tnfaip8l1, Mki67, Pif1, Cdc25c, Esco2, Cdca3, Troap, Cdca8, Mad2l1, Ccnf,
Neil3, Bub1, Nek2, Iqgap3, Arhgap11a, Aspm, Ect2, Ncapg, Kif22, Foxm1, Cenpi, Ccna2, Birc5, Ankle1, Ccnb2, Cdk1, Cep55, Kifc1, Mxd3, Nusap1, Kif2c, Ckap2, Plk1, Kif14, Arhgap19,
Cenpk, Kif20a, Ncapd2, Ttk, Tacc3, Aurkb, Gas2l3, Bard1, Top2a, Nuf2, Melk, Spc25, Prr11, Kif23, Spag5, Racgap1, Cdca5, Cdkn3, Kif11, Hmmr, Asf1b, Pbk, Cenpf, Kif15, Ncaph,
Ska1, Spc24, Shcbp1, Cenpa, Bub1b
